# 15972966-TableS2b

Organism: Homo sapiens
Source: Harmonizome dataset GeneSigDB Published Gene Signatures
Set type: PubMedID
Association: gene-PubMedID associations by PubMedID of publication reporting gene signature
Measurement: association by data aggregation

Genes (44):
- GBP1 (guanylate binding protein 1)
- CCL21 (C-C motif chemokine ligand 21)
- GATA5 (GATA binding protein 5)
- CRYAB (crystallin alpha B)
- FGL2 (fibrinogen like 2)
- DDR2 (discoidin domain receptor tyrosine kinase 2)
- CRABP1 (cellular retinoic acid binding protein 1)
- ATF3 (activating transcription factor 3)
- SELE (selectin E)
- SERPINF1 (serpin family F member 1)
- KLF2 (KLF transcription factor 2)
- SORCS1 (sortilin related VPS10 domain containing receptor 1)
- HMGA2 (high mobility group AT-hook 2)
- C7 (complement C7)
- AOX1 (aldehyde oxidase 1)
- CCN5 (cellular communication network factor 5)
- SMOC2 (SPARC related modular calcium binding 2)
- FBLN2 (fibulin 2)
- SLC14A1 (solute carrier family 14 member 1 (Kidd blood group))
- TAMALIN (trafficking regulator and scaffold protein tamalin)
- GSN (gelsolin)
- RGS2 (regulator of G protein signaling 2)
- PLA2R1 (phospholipase A2 receptor 1)
- PIWIL1 (piwi like RNA-mediated gene silencing 1)
- GEM (GTP binding protein overexpressed in skeletal muscle)
- DCN (decorin)
- ENPP1 (ectonucleotide pyrophosphatase/phosphodiesterase 1)
- HBB (hemoglobin subunit beta)
- ABCA8 (ATP binding cassette subfamily A member 8)
- C3 (complement C3)
- SPON2 (spondin 2)
- C1S (complement C1s)
- MAN1A1 (mannosidase alpha class 1A member 1)
- IL6 (interleukin 6)
- HBA1 (hemoglobin subunit alpha 1)
- ADH1B (alcohol dehydrogenase 1B (class I), beta polypeptide)
- THBD (thrombomodulin)
- SLIT2 (slit guidance ligand 2)
- NRCAM (neuronal cell adhesion molecule)
- HBA2 (hemoglobin subunit alpha 2)
- CXCL12 (C-X-C motif chemokine ligand 12)
- DPP6 (dipeptidyl peptidase like 6)
- LRP1 (LDL receptor related protein 1)
- NPC2 (NPC intracellular cholesterol transporter 2)

Study: PMID:15972966
Link: http://genesigdb.org/genesigdb/signaturedetail.jsp?signatureId=15972966-TableS2b
